Organism: Homo sapiens
Source: ChEA3 tissue library, other lower GI
Content: genes co-expressed with the factor in samples of this tissue

Co-expressed genes (300):
RPL5P22, GS1-594A7.5, ALG1L11P, RPL5P13, SKA2P1, UBE2NL, RP11-108M12.2, AVP, ENO1P3, MTND2P8, RPL21P4, RP11-333A23.2, RP11-389O22.4, RPL3P11, KB-1582A10.1, RP11-175E9.2, CNN2P4, RP11-214N15.5, RP11-748H22.1, RPS27AP1, EEF1A1P17, RP11-462L8.2, AC010468.1, RP11-162A23.5, RP11-289I10.2,
RPL4P5, PLK5, RP11-346C16.4, RPL18AP7, RP11-465N4.2, TEX29, RP11-20I20.1, AC009948.7, AL137860.1, CTB-96E2.2, RPS2P32, RP11-219G10.1, CTA-215D11.4, FIBCD1, SLC16A11, CTD-2090I13.3, RP11-810P12.1, AC007163.1, RP11-51O6.1, RP11-129B9.1, TNNI3K, KB-1027C11.4, RP11-807H22.5, KRT8P22, PCDHA7,
RPL7P11, AC022210.2, CERS1, P2RX3, RP3-337H4.6, CTB-159G17.4, HNRNPLP2, CTBP2P4, AC109829.2, CDPF1, CTD-2161E19.1, GRP, PIP5KL1, TIMP4, RPSAP11, BANF1P3, TMEM239, PCDHA6, RP11-216M21.1, HSFX2, POMC, RPL7AP10, UFSP1, COX4I2, TMEM86A,
NOC4L, C16orf86, TYR, AC243945.1, RASA4DP, RP11-44D5.1, RP3-468K18.7, RP11-824M15.3, AC016142.1, AC104981.1, AL133335.1, RP11-507M3.1, AC073072.7, RP11-694O4.1, RP5-890O15.3, ODAD3, KB-1683C8.1, FTH1P3, RFX4, RP11-229A12.2, AF111168.1, RP1-182O16.1, RAPSN, NRL, CFAP73,
MAFIP, RP11-192C21.1, PTH2R, RP5-867C24.1, SPESP1, COQ3, VWA5B1, SCN2B, MTND1P10, DCST2, RP11-140L24.3, AC026248.1, MKS1, AC006033.22, APOBEC3G, RRP1, RPL13AP6, HSPE1P10, ACAN, POP1, C1DP1, CDH23, PCDHB9, ZNF324, TMEM121,
RPL7AP8, KRI1, RP11-183G22.1, SRGAP2D, RP11-165H4.2, FES, WDR53, AC004158.1, UBTD1, AC011043.2, AC011841.1, SHLD1, RP11-428J1.2, AGBL5, GRWD1, GRIN3A, CROCCP4, CDKN2D, RP11-179H18.5, CZIB, PPP2R3B, DAQB-143M3.10, C15orf61, SAXO5, BCAN,
ROM1, KDM4D, BRSK2, RPL7P9, RPS27A, ABC12-47043100G14.2, ABC8-43014700C16.1, ABC9-43961700F1.1, ABHD17AP7, AC004074.4, AC004866.1, AC004911.2, AC005042.1, AC005176.3, AC005626.3, AC006070.12, AC006133.3, AC006335.10, AC006335.6, AC006366.3, AC006499.9, AC006548.26, AC006989.2, AC007274.2, AC007274.5,
AC007322.1, AC007322.3, AC007322.5, AC007322.7, AC007742.3, AC007967.3, AC008173.1, AC008622.1, AC008641.1, AC008746.9, AC008984.5, AC009121.1, AC009161.1, LINC03052, AC009237.4, AC009237.6, AC009480.4, AC009491.1, AC009892.2, AC009945.4, AC009947.2, AC009947.5, AC009969.1, AC010086.5, AC010141.4,
AC010141.6, AC010141.8, AC010154.2, AC010468.3, AC010518.2, AC010518.3, AC011233.2, AC011380.1, AC012078.2, AC012363.1, AC013403.13, AC013442.1, AC015818.6, AC016734.1, AC017019.1, AC017080.1, AC018880.2, AC018892.8, AC018902.1, AC022210.1, AC023274.4, AC026449.1, AC027124.3, AC037482.2, AC053503.2,
AC055866.1, AC063956.1, AC063956.2, AC069157.1, AC069499.1, AC073130.2, AC073143.1, AC073987.2, AC074033.1, AC078974.2, AC079150.2, AC079907.1, AC083939.1, AC087499.8, AC087651.2, AC090955.5, AC091304.1, AC092578.1, AC097463.2, AC097499.2, AC098784.1, AC103563.3, AC103563.6, AC104581.1, AC105009.1,
AC105443.2, AC106883.1, AC107399.1, AC109638.1, AC112719.1, AC114755.2, AC114814.2, AC126407.1, AC127391.3, AC133104.2, AC136352.1, AC137675.1, AC139712.1, AC140725.8, ACTR3BP6, AE000659.41, AF196972.10, AF228730.5, AF254982.2, AF277315.19, AGPAT5P1, AKR1B1P4, AL031601.4, AL049872.1, AL050303.12,
AL133475.1, AL135842.1, AL138751.1, AL158839.1, AL162151.3, AL162426.1, AL356135.1, AP000350.8, AP000351.4, AP000457.2, AP001342.1, AP001888.1, AP006288.1, ARF4P3, ARL2BPP10, ART2BP, ATG4AP1, ATP6V0E1P4, B3GNTL1P2, B4GALNT2P1, BOD1P2, BPY2DP, BRK1P2, BTG4P1, BX682235.1

Transcription factor: HES5 (hes family bHLH transcription factor 5)
